# perimembraneous ventricular septal defect

Organism: Mus musculus (genes given as human orthologs)
Source: Harmonizome dataset MPO Gene-Phenotype Associations
Set type: phenotype
Association: gene-phenotype associations from phenotyping studies of knockout mice
Measurement: association by various assays depending on phenotype

Genes (45):
- ACKR3 (atypical chemokine receptor 3)
- ADAM19 (ADAM metallopeptidase domain 19)
- ADAMTS6 (ADAM metallopeptidase with thrombospondin type 1 motif 6)
- ANKS6 (ankyrin repeat and sterile alpha motif domain containing 6)
- AP2B1 (adaptor related protein complex 2 subunit beta 1)
- BMP4 (bone morphogenetic protein 4)
- CCDC39 (coiled-coil domain 39 molecular ruler complex subunit)
- CREBBP (CREB binding lysine acetyltransferase)
- CXCL12 (C-X-C motif chemokine ligand 12)
- CXCR4 (C-X-C motif chemokine receptor 4)
- DAW1 (dynein assembly factor with WD repeats 1)
- DCTN5 (dynactin subunit 5)
- DNM2 (dynamin 2)
- ECE1 (endothelin converting enzyme 1)
- EDNRA (endothelin receptor type A)
- EP300 (EP300 lysine acetyltransferase)
- FBLN1 (fibulin 1)
- FGF19 (fibroblast growth factor 19)
- FGFR2 (fibroblast growth factor receptor 2)
- FGFRL1 (fibroblast growth factor receptor like 1)
- GBX2 (gastrulation brain homeobox 2)
- GPC3 (glypican 3)
- HECTD1 (HECT domain E3 ubiquitin protein ligase 1)
- HEY2 (hes related family bHLH transcription factor with YRPW motif 2)
- LRP2 (LDL receptor related protein 2)
- LTBP1 (latent transforming growth factor beta binding protein 1)
- MRTFB (myocardin related transcription factor B)
- MYH10 (myosin heavy chain 10)
- NSD2 (nuclear receptor binding SET domain protein 2)
- NTF3 (neurotrophin 3)
- ODAD2 (outer dynein arm docking complex subunit 2)
- PDS5A (PDS5 cohesin associated factor A)
- PDS5B (PDS5 cohesin associated factor B)
- PRICKLE1 (prickle planar cell polarity protein 1)
- RERE (arginine-glutamic acid dipeptide repeats)
- ROR2 (ROR family WNT receptor 2)
- SEMA3C (semaphorin 3C)
- SMAD6 (SMAD family member 6)
- SMARCA4 (SWI/SNF related BAF chromatin remodeling complex subunit ATPase 4)
- SOX4 (SRY-box transcription factor 4)
- SUFU (SUFU negative regulator of hedgehog signaling)
- TBX1 (T-box transcription factor 1)
- TBX5 (T-box transcription factor 5)
- TGFB2 (transforming growth factor beta 2)
- ZBTB14 (zinc finger and BTB domain containing 14)

Link: http://www.informatics.jax.org/searches/Phat.cgi?id=MP:0010418
